GO term: positive regulation of receptor-mediated endocytosis
Species: Caenorhabditis elegans
Database: Gene Ontology annotations
Description: Any process that activates or increases the frequency, rate or extent of receptor mediated endocytosis, the uptake of external materials by cells, utilizing receptors to ensure specificity of transport.
Identifier: GO:0048260
Synonyms: positive regulation of receptor mediated endocytosis; up regulation of receptor mediated endocytosis; up-regulation of receptor mediated endocytosis; upregulation of receptor mediated endocytosis
Parent terms: is a positive regulation of endocytosis; is a regulation of receptor-mediated endocytosis
Regulates: positively regulates receptor-mediated endocytosis
Child terms with annotated genes: positive regulation of receptor internalization (1); positive regulation of clathrin-dependent endocytosis (9)
Aspect: biological process
Evidence codes: IEA electronic annotation

Genes annotated directly (1):
- Y92H12A.2 (E3 ubiquitin-protein ligase;HECT-type E3 ubiquitin transferase): involved in, IEA

Further genes annotated to more specific terms (10):
abi-1, cdc-42, chc-1, gex-2, gex-3, toca-1, toca-2, wsp-1, wve-1, Y57G11C.22
